Organism: Mus musculus
Source: miEAA, miRWalk GO mature

microRNAs (10):
- mmu-miR-297a-5p
- mmu-miR-34b-5p
- mmu-miR-223-3p
- mmu-let-7b-5p
- mmu-miR-7b-5p
- mmu-miR-301b-3p
- mmu-miR-150-5p
- mmu-miR-362-5p
- mmu-miR-17-5p
- mmu-miR-31-5p

microRNA set: GO0032148 activation of protein kinase b activity
